InterPro Domains 2019
Organism: Homo sapiens
Source: Enrichr
Each entry lists genes whose proteins contain a domain or belong to a family.

ITIH6, ITIH5, ITIH4, ITIH3, ITIH2, ITIH1 (Inter-alpha-trypsin inhibitor heavy chain, C-terminal)
ICAM3, ICAM4, ICAM5, ICAM1, ICAM2 (Intercellular adhesion molecule, N-terminal)
ICAM3, ICAM4, ICAM5, VCAM1, ICAM1, ICAM2 (Intercellular adhesion molecule/vascular cell adhesion molecule, N-terminal)
IRF4, IRF5, IRF3, IRF8, IRF9, IRF6, IRF7 (Interferon regulatory factor-3)
DES, VIM, NEFL, NEFM, INA, GFAP, PRPH (Intermediate filament head, DNA-binding domain)
IRX2, IRX3, IRX1, IRX6, IRX4, IRX5 (Iroquois-class homeodomain protein)
IDH1, IDH3G, IDH2, IDH3A, IDH3B (Isopropylmalate dehydrogenase-like domain)
DPPA5, KHDC3L, KHDC1, KHDC1L, OOEP (KH-like RNA-binding domain)
FRMPD2, SPIRE2, SPIRE1, PTPN13, KNDC1 (KIND domain)
PCSK2, PCSK1, FURIN, PCSK7, PCSK6, PCSK5, PCSK4 (Kexin/furin catalytic domain)
MELK, MARK1, MARK4, MARK3, MARK2 (Kinase associated domain 1 (KA1))
KIF1A, KIF13A, KIF13B, KIF14, KIF1C, KIF1B (Kinesin-associated)
RABGAP1, RABGAP1L, KIF1A, KIF13A, KIF13B, KIF1B (Kinesin-like)
KIF28P, KIF1A, KIF13A, KIF13B, KIF1B (Kinesin-like KIF1-type)
VIT, CRISPLD2, CRISPLD1, DCBLD1, DCBLD2, COCH (LCCL domain)
ANKLE1, TMPO, ANKLE2, EMD, LEMD3, LEMD2, LEMD1 (LEM domain)
LPIN1, PITPNM2, PITPNM1, PITPNM3, LPIN2, LPIN3 (LNS2/PITP)
PLAAT3, PLAAT2, PLAAT4, LRATD2, LRATD1, PLAAT5, LRAT, PLAAT1 (LRAT domain)
LRRC37A3, LRRC37A2, LRRC37A, LRRC37A5P, LRRC37B (LRRC37A/B like protein 1, C-terminal)
LRRC8A, LRRC8D, LRRC8E, LRRC8B, LRRC8C (LRRC8, pannexin-like TM region)
ZC3H12D, ZC3H12A, ZC3H12C, ZC3H12B, NYNRIN, KHNYN, N4BP1 (Ribonuclease Zc3h12a-like, NYN domain)
LDHC, LDHB, LDHA, UEVLD, MDH2, MDH1, LDHAL6A, LDHAL6B (Lactate/malate dehydrogenase, C-terminal)
LDHC, LDHB, LDHA, UEVLD, MDH2, MDH1, LDHAL6A, LDHAL6B (Lactate/malate dehydrogenase, N-terminal)
LMNA, LMNTD1, LMNTD2, LMNB1, LMNB2 (Lamin tail domain)
HSPG2, LAMA3, LAMA2, LAMA5, LAMC1, LAMC3, LAMA1, LAMC2 (Laminin IV)
LAMA3, LAMA2, LAMA5, LAMA4, LAMA1 (Laminin alpha, domain I)
LAMA3, LAMA2, LAMA5, LAMA4, LAMA1 (Laminin domain II)
ALOX5, ALOX15, ALOX12B, ALOX12, ALOXE3, ALOX15B (Lipoxygenase, C-terminal)
CRBN, LONP2, LONRF2, LONRF3, LONRF1, LONP1 (Lon, substrate-binding domain)
SEC22A, VAMP7, YKT6, SEC22C, SEC22B (Longin domain)
OXR1, NCOA7, LYSMD3, LYSMD2, LYSMD4, LYSMD1 (LysM domain)
KDM4A, KDM4B, PHF20L1, KDM4C, MTF2, PHF1, PHF19 (Lysine-specific demethylase 4, Tudor domain)
PLA2G4E, PLA2G4F, PLA2G4C, PLA2G4D, PLA2G4A, PLA2G4B (Lysophospholipase, catalytic domain)
DENND4C, DENND4B, MVB12B, MVB12A, DENND4A (MABP domain)
SMAD3, SMAD2, SMAD5, SMAD4, SMAD1, SMAD7, SMAD6, SMAD9 (MAD homology, MH1)
MANSC4, SPINT1, MANSC1, LRP11, KIAA0319L, KIAA0319 (MANSC domain)
MCM4, MCM5, MCM6, MCM7, MCM2, MCM3 (MCM N-terminal domain)
MCM8, MCM9, MCM4, MCM5, MCM6, MCM7, MCM2, MCM3 (MCM OB domain)
HLA-C, HLA-A, HLA-B, HLA-H, HLA-E (MHC class I, alpha chain, C-terminal)
HLA-DRA, HLA-DPA1, HLA-DMA, HLA-DQA2, HLA-DOA, HLA-DQA1 (MHC class II, alpha chain, N-terminal)
